Organism: Homo sapiens
Source: ChEA3, GTEx co-expression library
Content: the 300 genes whose expression follows the factor's most closely across GTEx samples

Co-expressed genes (300):
TCEA3, GAMT, LINGO4, CNKSR1, SAR1B, RPUSD4, PCBD2, MACROD1, SLC16A10, POLR3E, HJV, ABCA5, CDNF, IP6K3, LRRC47, GCFC2, USO1, KCNJ11, PGM1, KLHL41, RYR1, COQ8A, PHYH, RAPSN, PTPN3,
RNF123, JSRP1, MYOZ1, STAC3, JPH1, CHRNB1, SMTNL2, FHL3, CKM, USP13, TADA2B, ENO3, PCNT, CUL4A, SIX4, LBX1, PYGM, ZXDC, OBSCN, CACNG6, UCP3, POLDIP2, UBAC1, PFKFB1, TEAD4,
TRIM72, ITIH6, CYB5R1, DNAJA3, MMAA, SLC22A5, MYBPC1, CACNG1, PTP4A1, MRPS18B, CLTCL1, SLC29A2, TMEM150A, HECTD1, FHIP1A, FGGY, RAD23A, TRPT1, ANKRD23, MYO18A, TMEM233, TRDN, MACO1, KLHL30, LRRC2,
TNNI2, KLHL40, MRM3, GOLGA4, DCAF6, TNNT1, CLUH, MRPL14, TMOD4, PABPC4, EGLN1, TMEM161A, PLIN5, SLC37A4, EYA4, ART1, PSMD3, SYPL2, IDI2, ASB16, DUSP13B, MRLN, GNPAT, RPP25L, BEST3,
MKNK2, TTN, ADSS1, ADSL, TMEM52, C11orf52, ENDOG, ASB8, PHKA1, ASB12, NOTUM, CMYA5, ECPAS, TAF6L, FEM1A, TUT1, SLC25A42, PRKAB2, PPP1R27, MAPK12, MAFA, POPDC3, IFRD2, KEAP1, ZBTB43,
USF3, SOX9-AS1, TNNC2, ASPSCR1, DDI2, PHKG1, CHRNA10, OPTN, MYO18B, TRIM54, TRIM63, ABLIM2, RPL3L, ECI1, CUL5, CAND2, DNAJC16, KCNA7, MYL1, PROB1, EIF4EBP3, MYL11, MYBPC2, MIOS, TMEM38A,
DUSP29, MRPL38, TNNT3, EGF, AIMP2, LINC01996, MYPN, ACVR2B-AS1, WWP1, TBX1, ANKRD39, SETD6, CACNA1S, MIR3936HG, DCAF8, NDUFAF6, MYLK2, ATG4A, YBX3, CLPX, TXLNB, DIAPH1, MYF6, UTP11, UBR3,
AFG3L2, MRPL40, RPP14, TBCE, DEPTOR, NUDT19, ATP2A1, NEU3, ASB2, PRKCQ, CAPN3, STK25, SFXN4, NARS2, TFB2M, TNNI1, GTF2IRD1, HEXIM2, AMPD1, NEB, FTCDNL1, NPLOC4, KIAA1217, SCN4A, PGPEP1L,
LINC01372, CFAP61, PRKAG3, SAMM50, SPTB, MRPL2, MRPS18A, ACADS, HSD17B8, LMOD3, CAV3, ZBED1, ALPK3, ZBTB42, TACC2, RWDD2B, RNFT1-DT, KLHL38, SLC19A2, USP38, PEX13, CHMP1B, HOMER2, CASQ1, PREP,
SIX1, PRECSIT, L2HGDH, KCMF1, TTI1, SPRYD4, NUDT13, PACSIN3, MPV17L, MYOT, NRAP, TMEM11, PREB, FXR1, SMTNL1, PRKAR2A, OXSM, EMC6, HIF1AN, MYH14, PANK1, P2RX6, PVRIG, GSTZ1, TMEM143,
ADAMTS17, LRRC2-AS1, PPDPFL, SESN1, CNBP, BIN1, ACTA1, NT5C1A, PFKM, C10orf71, ASB10, APEH, ECI2, TPM3, UBE2D4, ESRRA, C19orf47, PITX2, BCL2L13, TRAP1, DPP9, MYF5, ADRM1, ART3, TOM1,
EIF3J, TMEM201, FYB2, RGS9BP, IDH2, PITX3, KPNA1, SLN, IMPA2, CLYBL, DCAF11, DVL1, PUS3, WHAMM, AKT1S1, SPPL2A, TBX15, DNASE1L1, TAF12-DT, CUTC, MYOD1, FBXO10, SNORD116-12, RPAP1, LIAS

Transcription factor: RORC (RAR related orphan receptor C)
